# choline metabolic pathway

Organism: Rattus norvegicus
Source: Rat Genome Database Pathway Ontology annotations
Evidence codes: IDA direct assay; ISO sequence orthology

Choline metabolism is important for the synthesis of phosphatidylcholine in mammalian cells. Its oxidation results in the production of betaine, an important methyl donor. In the brain, it is converted to the powerful neurotransmitter acetylcholine.

Genes annotated directly (1):
- Sardh (sarcosine dehydrogenase): IDA PMID:2417560

Genes annotated directly: ISO from SMPDB (8):
- Ahcy (adenosylhomocysteinase)
- Aldh7a1 (aldehyde dehydrogenase 7 family, member A1)
- Bhmt (betaine-homocysteine S-methyltransferase)
- Chdh (choline dehydrogenase)
- Mat2a (methionine adenosyltransferase 2A)
- Mat2b (methionine adenosyltransferase 2 non-catalytic beta subunit)
- Mtr (5-methyltetrahydrofolate-homocysteine methyltransferase)
- Pemt (phosphatidylethanolamine N-methyltransferase)

Further genes annotated to more specific terms (2):
- Ache (acetylcholinesterase)
- Chat (choline O-acetyltransferase)

Identifier: PW:0000212
Parent terms: is a biogenic amines and polyamines metabolic pathway
Child terms with annotated genes: acetylcholine metabolic pathway (2)
